Organism: Homo sapiens
Source: CellMarker 2.0
Tissue: Caudal ganglionic eminence
Condition: normal

Marker genes (2):
- NR2F1 (nuclear receptor subfamily 2 group F member 1): experiment (PMID 34737447)
- NR2F2 (nuclear receptor subfamily 2 group F member 2): experiment (PMID 34737447)

Cell type: Caudal ganglionic eminence cell, Caudal ganglionic eminence
Cell Ontology: CL:4023070
Papers: Interneuron origin and molecular diversity in the human fetal brain. Nature neuroscience 2021 (PMID 34737447)
